Organism: Candida dubliniensis CD36
Source: Gene Ontology annotations
Aspect: molecular function
Evidence codes: IEA electronic annotation

Genes annotated directly: enables, IEA (13):
- ALK2 (Alk2p)
- ALK3-A (uncharacterized protein)
- ALK6 (Alk6p)
- ALK8 (Alk8p)
- CD36_44030 (uncharacterized protein)
- CD36_46510 (uncharacterized protein)
- CD36_51040
- CD36_53880 (uncharacterized protein)
- CYP52A5 (uncharacterized protein)
- DIT2 (putative cytochrome)
- ERG11 (sterol 14-demethylase)
- ERG5 (C-22 sterol desaturase)
- SOX1 (uncharacterized protein)

Further genes annotated to more specific terms (8):
- COQ6
- FMO1 (Fmo1p)
- CD36_18330
- SSP96 (Ssp96p)
- CD36_53820 (uncharacterized protein)
- CD36_85770 (uncharacterized protein)
- NPD1
- CD36_22100 (uncharacterized protein)

GO term: monooxygenase activity
Catalysis of the incorporation of one atom of molecular oxygen (O2) into the substrate and the reduction of the other atom of O2 to water.
Identifier: GO:0004497
Parent terms: is a oxidoreductase activity
Child terms with annotated genes: 3-demethoxyubiquinol 3-hydroxylase activity (1); oxidoreductase activity, acting on single donors with incorporation of molecular oxygen, incorporation of one atom of oxygen (internal monooxygenases or internal mixed function oxidases) (1); oxidoreductase activity, acting on paired donors, with incorporation or reduction of molecular oxygen, NAD(P)H as one donor, and incorporation of one atom of oxygen (6); oxidoreductase activity, acting on paired donors, with incorporation or reduction of molecular oxygen, reduced flavin or flavoprotein as one donor, and incorporation of one atom of oxygen (5); inositol oxygenase activity (1)
